Organism: Macaca mulatta
Source: Gene Ontology annotations
Aspect: biological process
Evidence codes: IEA electronic annotation

Genes annotated directly (3):
- MAPK14 (mitogen-activated protein kinase 14): involved in, IEA
- MAPKAPK5 (MAPK activated protein kinase 5): involved in, IEA
- SIRT1 (sirtuin 1): involved in, IEA

Further genes annotated to more specific terms (3):
WNT16, TP53, PLA2R1

GO term: stress-induced premature senescence
A cellular senescence process associated with the dismantling of a cell as a response to environmental factors such as hydrogen peroxide or X-rays.
Identifier: GO:0090400
Synonyms: SIPS
Parent terms: is a cellular senescence
Child terms with annotated genes: oxidative stress-induced premature senescence (3)
